Organism: Homo sapiens
Source: Enrichr library lncHUB lncRNA Co-Expression
Set type: genes whose expression correlates most with the named gene across public RNA-seq samples
Resource: https://amp.pharm.mssm.edu/lnchub/

Genes (100):
- AGO3 (argonaute RISC catalytic component 3)
- ANKAR (ankyrin and armadillo repeat containing)
- ANKRD36 (ankyrin repeat domain 36)
- ANKRD36B (ankyrin repeat domain 36B)
- ANKRD44 (ankyrin repeat domain 44)
- ARID1B (AT-rich interaction domain 1B)
- ATM (ATM serine/threonine kinase)
- ATP8B4 (ATPase phospholipid transporting 8B4 (putative))
- BAZ2B (bromodomain adjacent to zinc finger domain 2B)
- BDP1 (BDP1 general transcription factor IIIB subunit)
- BLTP1 (bridge-like lipid transfer protein family member 1)
- BRWD1 (bromodomain and WD repeat domain containing 1)
- BTBD18 (BTB domain containing 18)
- C11orf65 (chromosome 11 open reading frame 65)
- C6orf163 (chromosome 6 open reading frame 163)
- CARF (calcium responsive transcription factor)
- CCDC200 (coiled-coil domain containing 200)
- CENPC (centromere protein C)
- CHD9 (chromodomain helicase DNA binding protein 9)
- CLHC1 (clathrin heavy chain linker domain containing 1)
- CNTRL (centriolin)
- CPLANE1 (ciliogenesis and planar polarity effector complex subunit 1)
- DMXL2 (Dmx like 2)
- DNAJB14 (DnaJ heat shock protein family (Hsp40) member B14)
- EBLN2 (endogenous Bornavirus like nucleoprotein 2)
- ERCC6L2 (ERCC excision repair 6 like 2)
- GAB3 (GRB2 associated binding protein 3)
- GCNT7 (glucosaminyl (N-acetyl) transferase family member 7)
- GPR174 (G protein-coupled receptor 174)
- GPR52 (G protein-coupled receptor 52)
- HMBOX1 (homeobox containing 1)
- INO80D (INO80 complex subunit D)
- ITGA4 (integrin subunit alpha 4)
- KIAA0825 (KIAA0825)
- KLHDC1 (kelch domain containing 1)
- KMT2C (lysine methyltransferase 2C)
- KPNA5 (karyopherin subunit alpha 5)
- MBD5 (methyl-CpG binding domain protein 5)
- MDM4 (MDM4 regulator of p53)
- MON2 (MON2 regulator of endosome-to-Golgi trafficking)
- MYCBP2 (MYC binding protein 2)
- N4BP2L2 (NEDD4 binding protein 2 like 2)
- NEGR1 (neuronal growth regulator 1)
- NKTR (natural killer cell triggering receptor)
- NPIPB9 (nuclear pore complex interacting protein family member B9)
- OCLM
- OR13C3 (olfactory receptor family 13 subfamily C member 3)
- OR13C4 (olfactory receptor family 13 subfamily C member 4)
- OR13C9 (olfactory receptor family 13 subfamily C member 9)
- OR13D1 (olfactory receptor family 13 subfamily D member 1)
- OR13F1 (olfactory receptor family 13 subfamily F member 1)
- PARP8 (poly(ADP-ribose) polymerase family member 8)
- PIKFYVE (phosphoinositide kinase, FYVE-type zinc finger containing)
- PKD2L2 (polycystin 2 like 2, transient receptor potential cation channel)
- POLK (DNA polymerase kappa)
- POU5F2 (POU domain class 5, transcription factor 2)
- RC3H1 (ring finger and CCCH-type domains 1)
- SENP7 (SUMO specific peptidase 7)
- SHPRH (SNF2 histone linker PHD RING helicase)
- SPDYE1 (speedy/RINGO cell cycle regulator family member E1)
- SPDYE16 (speedy/RINGO cell cycle regulator family member E16)
- SPDYE5 (speedy/RINGO cell cycle regulator family member E5)
- SPDYE9 (speedy/RINGO cell cycle regulator family member E9)
- SREK1 (splicing regulatory glutamic acid and lysine rich protein 1)
- SUMO4 (small ubiquitin like modifier 4)
- TAS2R13 (taste 2 receptor member 13)
- TAS2R19 (taste 2 receptor member 19)
- TAS2R20 (taste 2 receptor member 20)
- TAS2R3 (taste 2 receptor member 3)
- TAS2R30 (taste 2 receptor member 30)
- TAS2R31 (taste 2 receptor member 31)
- TAS2R4 (taste 2 receptor member 4)
- TAS2R43 (taste 2 receptor member 43)
- TAS2R46 (taste 2 receptor member 46)
- TAS2R50 (taste 2 receptor member 50)
- TBCK (TBC1 domain containing kinase)
- TET2 (tet methylcytosine dioxygenase 2)
- TRDMT1 (tRNA aspartic acid methyltransferase 1)
- USP34 (ubiquitin specific peptidase 34)
- VPS13B (vacuolar protein sorting 13 homolog B)
- VPS13C (vacuolar protein sorting 13 homolog C)
- WDPCP (WD repeat containing planar cell polarity effector)
- ZBTB37 (zinc finger and BTB domain containing 37)
- ZC3H6 (zinc finger CCCH-type containing 6)
- ZEB2 (zinc finger E-box binding homeobox 2)
- ZMYM6 (zinc finger MYM-type containing 6)
- ZNF141 (zinc finger protein 141)
- ZNF154 (zinc finger protein 154)
- ZNF460 (zinc finger protein 460)
- ZNF493 (zinc finger protein 493)
- ZNF506 (zinc finger protein 506)
- ZNF546 (zinc finger protein 546)
- ZNF573 (zinc finger protein 573)
- ZNF66 (zinc finger protein 66)
- ZNF660 (zinc finger protein 660)
- ZNF708 (zinc finger protein 708)
- ZNF717 (zinc finger protein 717)
- ZNF782 (zinc finger protein 782)
- ZNF808 (zinc finger protein 808)
- ZNF852 (zinc finger protein 852)

Set: ZRANB2-AS2
